Transcription factor: DRAP1 (DR1 associated protein 1)
Species: Homo sapiens
Database: ChEA3 tissue library, pancreas
Content: genes co-expressed with the factor in samples of this tissue

Co-expressed genes (300):
UBE2S, FBXO27, NRIP3, FBL, MRPS12, CGAS, PAF1, CDCA5, EIF3K, MRGBP, CEP55, IL31RA, SH2D5, UBE2M, NFKBIB, ACP7, CARD18, CYB5R2, OTUB2, HMX2, PSMC4, CLTA, OOEP, RUMY2, CTPS1,
RGS20, DDIAS, TPX2, RRM2, MED29, CDCA8, HHIPL2, SSX4, SSX4B, RUMY4, FBXO17, RPS16, KRT32, HOXC13, ARHGAP11A, TIMM50, RACGAP1, RP11-501C14.7, HJURP, RP11-125H8.1, EID2, PRC1, TP53TG3B, EIF3B, ADORA2B,
RUMY1, AC090505.5, BARX1, HSF2BP, BTG4, CEND1, CENPO, ALYREF, KIF4A, FAM43A, CENPA, H2AX, CEP20, CABYR, ATF5, MRTO4, MT1L, EMD, KIF2C, KCTD5, H2BC16P, DLL3, HMX3, CFL1, BIRC5,
DDX39BP2, SLC35F2, CIP2A, BUB1B, HOXC11, POLR1E, CBX3, SPAG5, KIF23, AKT2, CIMAP1D, RP11-564D11.3, RP11-126O22.1, SAMD4B, MELK, ZNHIT6, CTB-14A14.2, FHL2, PRIM2, HOXC10, RIC8A, CDC20, MYBL1, BUB3, TRIM6,
RP11-496I2.5, PSRC1, PSMD13, KIFC1, ATP8B3, DDX43, WDR76, CCNP, FZD9, PGAM5, DNAJC9, PFN1, ZWINT, NABP2, RHOG, VAX1, U2AF2, ALKBH2, ZNF878, C10orf90, PHLDA2, GINS1, BUB1, POLA2, ACOT12,
ARHGAP19, CENPH, DEPDC1, SGO2, MRPL12, G6PD, TYMS, NCAPG2, HASPIN, PRAME, NTSR2, ERCC6L, FIGNL1, BANF1, AC073135.3, FOXO1B, SUPT5H, NCAPH, GAS2L3, SRM, PPP1R14A, E2F1, STIP1, IGLJCOR18, RPL29P23,
B4GALNT1, ANLN, AURKA, RBMXL2, CEP85, TWNK, MED15P5, IRAK1, VN1R96P, MICB, ELOVL2, CRIPTOP7, MREG, MCOLN2, PABIR2, RP11-561N12.6, CCT6A, TSEN34, RRS1, LRRC46, TMEM278, NOC2L, HOXC12, RBM24, GRHPR,
RAD54L, INPP5A, YIF1B, NCAPD3, EIF5A, FAM53A, ORC1, ERVV-1, RP11-38J22.2, KIF11, C11orf68, MT1A, GARIN2, ZNF215, TFPT, PLK1, H3P4, DPP3, GNA12, PIMREG, RP11-561N12.5, STIL, RP11-146E13.5, PGAM1, MYADML2,
RP11-88I21.1, BLID, ZNF546, ATP5MC1P4, CDK1, HOXB7, OIP5, CHEK1, B3GAT3P1, RBFA, MCM2, KNL1, UBASH3B, EIF3EP1, SAC3D1, CCDC137, TTK, TMEM156, FOSL1, SARS2, UBL4A, CCNE1, CENPI, CHRNA10, WNT5B,
FEN1, ZNF695, TEDC2, ISOC2, KREMEN2, HNRNPAB, TMEM41B, FOXD1, EIF5A2, PA2G4, NETO2, KIF25, DPH2, HYLS1, CNTROB, SRSF2, ERLIN1, ELMOD1, HSPBP1, SENP3, CENPVL1, RP11-141O19.1, PRR13, MGAT5B, SATB2,
CDKN2C, SIRT2, TRIM28, BAG2, NUP98, NCEH1, CTDNEP1, SPDL1, CDC25A, BRME1, PITX3, KIF22, SMIM45, NOLC1, ESPL1, TRIP13, ATIC, PTGES3, LAGE3, VSTM1, AIRIM, RNASEH2A, DBF4, TEX19, NEU3,
FANCI, MERTK, WDR62, NEMP1, TRBV20OR9-2, UCK2, HTR7, SBK3, SNX18P7, TIMELESS, GDF5, TACC3, TBX1, PIR, CENPVL3, RPS6P8, SMNDC1, UNG, RITA1, FAM241B, SAR1AP1, DTYMK, KLF14, ESX1, ZNF780B
